Organism: Homo sapiens
Source: TransmiR v3, ChIP-seq

Level 1: binding at a predicted promoter (367):
hsa-mir-139, hsa-mir-4427, hsa-mir-1470, hsa-mir-330, hsa-mir-4521, hsa-mir-6089-1, hsa-mir-1180, hsa-mir-4513, hsa-mir-4322, hsa-mir-4680, hsa-mir-5698, hsa-mir-9903, hsa-mir-1-1, hsa-mir-5684, hsa-mir-6755, hsa-mir-3184, hsa-mir-4466, hsa-mir-6880, hsa-mir-6835, hsa-mir-12122, hsa-mir-4425, hsa-mir-1538, hsa-mir-320e, hsa-mir-27a, hsa-mir-3202-1,
hsa-mir-4784, hsa-mir-3198-1, hsa-mir-7162, hsa-mir-1229, hsa-mir-12136, hsa-mir-6769b, hsa-mir-190a, hsa-mir-4276, hsa-mir-4665, hsa-mir-130a, hsa-mir-1302-10, hsa-mir-5696, hsa-mir-1302-2, hsa-mir-3193, hsa-mir-144, hsa-mir-12128, hsa-mir-12132, hsa-mir-4687, hsa-mir-3907, hsa-mir-212, hsa-mir-378a, hsa-mir-10395, hsa-mir-4505, hsa-mir-4519, hsa-mir-12119,
hsa-mir-4308, hsa-mir-10394, hsa-mir-4316, hsa-mir-5010, hsa-mir-3190, hsa-mir-6770-2, hsa-mir-7114, hsa-mir-3678, hsa-mir-24-2, hsa-mir-4304, hsa-mir-551b, hsa-mir-10525, hsa-mir-181a-2, hsa-mir-4737, hsa-mir-4795, hsa-mir-126, hsa-mir-6080, hsa-mir-6761, hsa-mir-3159, hsa-mir-497, hsa-mir-3670-4, hsa-mir-1302-3, hsa-mir-7159, hsa-mir-9899, hsa-mir-4444-1,
hsa-mir-619, hsa-mir-3927, hsa-mir-326, hsa-mir-3085, hsa-mir-4310, hsa-mir-7112, hsa-mir-4754, hsa-mir-1179, hsa-mir-548s, hsa-mir-5004, hsa-mir-92b, hsa-mir-9-3, hsa-mir-4667, hsa-mir-4772, hsa-mir-504, hsa-mir-3613, hsa-mir-181d, hsa-mir-1225, hsa-mir-663a, hsa-mir-195, hsa-mir-10396b, hsa-mir-4708, hsa-mir-10398, hsa-mir-4710, hsa-mir-222,
hsa-mir-339, hsa-mir-151a, hsa-mir-2861, hsa-mir-670, hsa-mir-4536-1, hsa-mir-6789, hsa-mir-7845, hsa-mir-3609, hsa-mir-4526, hsa-mir-6772, hsa-mir-3975, hsa-mir-4666a, hsa-mir-760, hsa-mir-6764, hsa-mir-4751, hsa-mir-1234, hsa-mir-6757, hsa-mir-2682, hsa-mir-568, hsa-mir-615, hsa-mir-1183, hsa-mir-4633, hsa-mir-3913-1, hsa-mir-9-2, hsa-mir-3180-5,
hsa-mir-6511a-2, hsa-mir-10397, hsa-mir-3180-1, hsa-mir-6871, hsa-mir-4514, hsa-mir-5692c-2, hsa-mir-4507, hsa-mir-3908, hsa-mir-4736, hsa-mir-6724-2, hsa-mir-12130, hsa-mir-5571, hsa-mir-6829, hsa-mir-6821, hsa-mir-129-2, hsa-mir-4734, hsa-mir-6529, hsa-mir-548f-3, hsa-mir-99b, hsa-mir-8064, hsa-mir-6724-1, hsa-mir-938, hsa-mir-8065, hsa-mir-6779, hsa-mir-3978,
hsa-mir-3188, hsa-mir-4442, hsa-mir-6777, hsa-mir-1271, hsa-mir-451a, hsa-mir-3913-2, hsa-mir-6724-3, hsa-mir-548h-2, hsa-mir-4688, hsa-mir-5087, hsa-mir-4697, hsa-mir-10396a, hsa-mir-6832, hsa-mir-3202-2, hsa-mir-4726, hsa-mir-26a-1, hsa-mir-548au, hsa-mir-6787, hsa-mir-298, hsa-mir-11181, hsa-mir-3919, hsa-mir-6859-2, hsa-mir-4648, hsa-mir-548o, hsa-mir-4462,
hsa-mir-12126, hsa-mir-450b, hsa-mir-3529, hsa-mir-133a-2, hsa-mir-15a, hsa-mir-6510, hsa-mir-4273, hsa-mir-596, hsa-mir-4516, hsa-mir-4265, hsa-mir-652, hsa-mir-6881, hsa-mir-23a, hsa-mir-5787, hsa-mir-1227, hsa-mir-4439, hsa-mir-132, hsa-mir-4757, hsa-mir-6734, hsa-mir-3143, hsa-mir-3692, hsa-mir-4539, hsa-mir-3124, hsa-mir-3670-3, hsa-mir-548j,
hsa-mir-6081, hsa-mir-3648-2, hsa-mir-6883, hsa-mir-7-3, hsa-mir-5190, hsa-mir-3648-1, hsa-mir-1843, hsa-mir-4487, hsa-mir-4538, hsa-mir-4716, hsa-mir-5703, hsa-mir-1305, hsa-mir-613, hsa-mir-16-1, hsa-mir-3155a, hsa-mir-3960, hsa-mir-153-1, hsa-mir-3148, hsa-mir-6069, hsa-mir-3681, hsa-mir-4429, hsa-mir-3171, hsa-mir-6756, hsa-mir-4499, hsa-mir-6843,
hsa-mir-6513, hsa-mir-12135, hsa-mir-6131, hsa-mir-9-1, hsa-mir-4732, hsa-mir-1279, hsa-mir-128-2, hsa-mir-3675, hsa-mir-4655, hsa-mir-604, hsa-mir-204, hsa-mir-181c, hsa-mir-4728, hsa-mir-12127, hsa-mir-4496, hsa-mir-6129, hsa-mir-4537, hsa-mir-4437, hsa-mir-6740, hsa-mir-6773, hsa-mir-4530, hsa-mir-6754, hsa-mir-4674, hsa-mir-3199-1, hsa-mir-24-1,
hsa-mir-125a, hsa-mir-629, hsa-mir-6863, hsa-mir-6872, hsa-mir-887, hsa-mir-4638, hsa-mir-3661, hsa-mir-4451, hsa-mir-5003, hsa-mir-582, hsa-mir-3649, hsa-mir-564, hsa-mir-4520-2, hsa-mir-3183, hsa-mir-4632, hsa-mir-1537, hsa-mir-12129, hsa-mir-450a-2, hsa-mir-3166, hsa-mir-578, hsa-mir-141, hsa-let-7e, hsa-mir-4669, hsa-mir-7-2, hsa-mir-4671,
hsa-mir-4536-2, hsa-mir-548at, hsa-mir-3928, hsa-mir-10522, hsa-mir-6784, hsa-mir-5186, hsa-mir-6745, hsa-mir-3665, hsa-mir-4712, hsa-mir-5192, hsa-mir-3180-4, hsa-mir-4474, hsa-mir-3139, hsa-mir-450a-1, hsa-mir-200c, hsa-mir-4785, hsa-mir-4733, hsa-mir-10401, hsa-mir-6724-4, hsa-mir-661, hsa-mir-4469, hsa-mir-1972-1, hsa-mir-2276, hsa-mir-4473, hsa-mir-3670-1,
hsa-mir-6763, hsa-mir-1285-2, hsa-mir-5706, hsa-mir-5690, hsa-mir-197, hsa-mir-8076, hsa-mir-3164, hsa-mir-181b-2, hsa-mir-221, hsa-mir-6077, hsa-mir-219a-1, hsa-mir-4522, hsa-mir-1184-1, hsa-mir-1247, hsa-mir-4508, hsa-mir-4323, hsa-mir-3670-2, hsa-mir-3186, hsa-mir-5704, hsa-mir-6886, hsa-mir-4747, hsa-mir-942, hsa-mir-6808, hsa-mir-542, hsa-mir-3180-2,
hsa-mir-3126, hsa-mir-4793, hsa-mir-3150b, hsa-mir-3671, hsa-mir-33b, hsa-mir-9898, hsa-mir-6775, hsa-mir-548v, hsa-mir-8085, hsa-mir-4292, hsa-mir-4746, hsa-mir-6730, hsa-mir-10392, hsa-mir-3141, hsa-mir-6857, hsa-mir-563, hsa-mir-6814, hsa-mir-3657, hsa-mir-3137, hsa-mir-8089, hsa-mir-6796, hsa-mir-1972-2, hsa-mir-1244-1, hsa-mir-4678, hsa-let-7g,
hsa-mir-101-1, hsa-mir-3180-3, hsa-mir-296, hsa-mir-4776-1, hsa-mir-6073, hsa-mir-23b, hsa-mir-5188, hsa-mir-6753, hsa-mir-4660, hsa-mir-4645, hsa-mir-27b, hsa-mir-7850, hsa-mir-7846, hsa-mir-10399, hsa-mir-7852, hsa-mir-4306, hsa-mir-6813

Level 2: binding at a promoter supported by high-throughput data (553):
hsa-let-7a-1, hsa-let-7d, hsa-let-7f-1, hsa-let-7i, hsa-mir-101-2, hsa-mir-103a-1, hsa-mir-103a-2, hsa-mir-106a, hsa-mir-106b, hsa-mir-1178, hsa-mir-1181, hsa-mir-1200, hsa-mir-1203, hsa-mir-1226, hsa-mir-1228, hsa-mir-1233-1, hsa-mir-1233-2, hsa-mir-1236, hsa-mir-1248, hsa-mir-1249, hsa-mir-1253, hsa-mir-1254-1, hsa-mir-1255b-2, hsa-mir-1256, hsa-mir-1268b,
hsa-mir-1273c, hsa-mir-1273d, hsa-mir-1273h, hsa-mir-1276, hsa-mir-1277, hsa-mir-1278, hsa-mir-128-1, hsa-mir-1281, hsa-mir-1284, hsa-mir-1285-1, hsa-mir-1287, hsa-mir-1288, hsa-mir-1290, hsa-mir-1291, hsa-mir-1292, hsa-mir-1296, hsa-mir-1301, hsa-mir-1302-11, hsa-mir-1302-4, hsa-mir-1302-5, hsa-mir-1303, hsa-mir-1304, hsa-mir-1306, hsa-mir-1307, hsa-mir-130b,
hsa-mir-1322, hsa-mir-1343, hsa-mir-135b, hsa-mir-140, hsa-mir-142, hsa-mir-146a, hsa-mir-146b, hsa-mir-148a, hsa-mir-148b, hsa-mir-149, hsa-mir-150, hsa-mir-1539, hsa-mir-155, hsa-mir-15b, hsa-mir-16-2, hsa-mir-17, hsa-mir-182, hsa-mir-1825, hsa-mir-183, hsa-mir-185, hsa-mir-186, hsa-mir-18a, hsa-mir-18b, hsa-mir-1908, hsa-mir-1909,
hsa-mir-191, hsa-mir-1913, hsa-mir-1914, hsa-mir-1976, hsa-mir-198, hsa-mir-199b, hsa-mir-19a, hsa-mir-19b-1, hsa-mir-19b-2, hsa-mir-20a, hsa-mir-20b, hsa-mir-21, hsa-mir-2110, hsa-mir-22, hsa-mir-223, hsa-mir-2277, hsa-mir-2278, hsa-mir-2355, hsa-mir-2467, hsa-mir-25, hsa-mir-26a-2, hsa-mir-26b, hsa-mir-28, hsa-mir-2909, hsa-mir-301a,
hsa-mir-301b, hsa-mir-3064, hsa-mir-30b, hsa-mir-30c-1, hsa-mir-30d, hsa-mir-30e, hsa-mir-3115, hsa-mir-3116-1, hsa-mir-3121, hsa-mir-3125, hsa-mir-3128, hsa-mir-3130-2, hsa-mir-3134, hsa-mir-3135a, hsa-mir-3136, hsa-mir-3138, hsa-mir-3140, hsa-mir-3142, hsa-mir-3146, hsa-mir-3150a, hsa-mir-3153, hsa-mir-3154, hsa-mir-3157, hsa-mir-3158-1, hsa-mir-3160-1,
hsa-mir-3162, hsa-mir-3163, hsa-mir-3165, hsa-mir-3170, hsa-mir-3173, hsa-mir-3175, hsa-mir-3176, hsa-mir-3177, hsa-mir-3179-1, hsa-mir-3179-4, hsa-mir-3181, hsa-mir-3192, hsa-mir-3198-2, hsa-mir-3199-2, hsa-mir-32, hsa-mir-320a, hsa-mir-320b-2, hsa-mir-324, hsa-mir-33a, hsa-mir-340, hsa-mir-342, hsa-mir-345, hsa-mir-3605, hsa-mir-3607, hsa-mir-361,
hsa-mir-3610, hsa-mir-3611, hsa-mir-3614, hsa-mir-3618, hsa-mir-3620, hsa-mir-363, hsa-mir-3651, hsa-mir-3652, hsa-mir-3653, hsa-mir-3654, hsa-mir-3655, hsa-mir-3656, hsa-mir-3659, hsa-mir-3662, hsa-mir-3667, hsa-mir-3677, hsa-mir-3680-1, hsa-mir-3680-2, hsa-mir-3684, hsa-mir-3688-2, hsa-mir-3691, hsa-mir-378d-2, hsa-mir-378e, hsa-mir-3909, hsa-mir-3912,
hsa-mir-3916, hsa-mir-3917, hsa-mir-3922, hsa-mir-3926-1, hsa-mir-3940, hsa-mir-3941, hsa-mir-3942, hsa-mir-3943, hsa-mir-423, hsa-mir-425, hsa-mir-4258, hsa-mir-4285, hsa-mir-4295, hsa-mir-4312, hsa-mir-4315-1, hsa-mir-4315-2, hsa-mir-4326, hsa-mir-4329, hsa-mir-4420, hsa-mir-4422, hsa-mir-4423, hsa-mir-4424, hsa-mir-4434, hsa-mir-4435-1, hsa-mir-4435-2,
hsa-mir-4438, hsa-mir-4440, hsa-mir-4441, hsa-mir-4445, hsa-mir-4448, hsa-mir-4449, hsa-mir-4452, hsa-mir-4453, hsa-mir-4457, hsa-mir-4459, hsa-mir-4467, hsa-mir-4479, hsa-mir-4480, hsa-mir-4482, hsa-mir-4485, hsa-mir-4498, hsa-mir-4506, hsa-mir-4511, hsa-mir-4512, hsa-mir-4515, hsa-mir-4517, hsa-mir-4518, hsa-mir-4523, hsa-mir-4525, hsa-mir-4533,
hsa-mir-4534, hsa-mir-454, hsa-mir-455, hsa-mir-4636, hsa-mir-4639, hsa-mir-4642, hsa-mir-4644, hsa-mir-4646, hsa-mir-4647, hsa-mir-4651, hsa-mir-4653, hsa-mir-4657, hsa-mir-4658, hsa-mir-4659a, hsa-mir-4663, hsa-mir-4673, hsa-mir-4676, hsa-mir-4677, hsa-mir-4681, hsa-mir-4685, hsa-mir-4690, hsa-mir-4691, hsa-mir-4695, hsa-mir-4698, hsa-mir-4700,
hsa-mir-4706, hsa-mir-4707, hsa-mir-4709, hsa-mir-4720, hsa-mir-4721, hsa-mir-4723, hsa-mir-4727, hsa-mir-4729, hsa-mir-4730, hsa-mir-4735, hsa-mir-4738, hsa-mir-4742, hsa-mir-4743, hsa-mir-4744, hsa-mir-4745, hsa-mir-4748, hsa-mir-4749, hsa-mir-4750, hsa-mir-4753, hsa-mir-4755, hsa-mir-4761, hsa-mir-4762, hsa-mir-4765, hsa-mir-4766, hsa-mir-4769,
hsa-mir-4771-2, hsa-mir-4775, hsa-mir-4777, hsa-mir-4779, hsa-mir-4781, hsa-mir-4782, hsa-mir-4786, hsa-mir-4796, hsa-mir-4797, hsa-mir-4800, hsa-mir-4804, hsa-mir-484, hsa-mir-486-1, hsa-mir-4999, hsa-mir-499a, hsa-mir-5000, hsa-mir-5001, hsa-mir-5006, hsa-mir-5009, hsa-mir-5047, hsa-mir-505, hsa-mir-5088, hsa-mir-5089, hsa-mir-5090, hsa-mir-5091,
hsa-mir-5094, hsa-mir-5096, hsa-mir-5187, hsa-mir-5194, hsa-mir-544b, hsa-mir-548a-3, hsa-mir-548aa-2, hsa-mir-548ac, hsa-mir-548ag-2, hsa-mir-548al, hsa-mir-548ar, hsa-mir-548aw, hsa-mir-548bb, hsa-mir-548c, hsa-mir-548d-1, hsa-mir-548e, hsa-mir-548k, hsa-mir-548o-2, hsa-mir-548t, hsa-mir-548u, hsa-mir-550a-1, hsa-mir-550a-2, hsa-mir-550a-3, hsa-mir-553, hsa-mir-555,
hsa-mir-558, hsa-mir-5581, hsa-mir-5582, hsa-mir-5584, hsa-mir-5585, hsa-mir-5587, hsa-mir-559, hsa-mir-562, hsa-mir-5682, hsa-mir-5687, hsa-mir-569, hsa-mir-5695, hsa-mir-5697, hsa-mir-571, hsa-mir-576, hsa-mir-579, hsa-mir-580, hsa-mir-581, hsa-mir-586, hsa-mir-588, hsa-mir-589, hsa-mir-590, hsa-mir-593, hsa-mir-597, hsa-mir-598,
hsa-mir-599, hsa-mir-601, hsa-mir-607, hsa-mir-6070, hsa-mir-6079, hsa-mir-608, hsa-mir-609, hsa-mir-611, hsa-mir-612, hsa-mir-6124, hsa-mir-6125, hsa-mir-6133, hsa-mir-616, hsa-mir-6165, hsa-mir-620, hsa-mir-621, hsa-mir-623, hsa-mir-624, hsa-mir-625, hsa-mir-626, hsa-mir-627, hsa-mir-628, hsa-mir-630, hsa-mir-632, hsa-mir-635,
hsa-mir-636, hsa-mir-637, hsa-mir-638, hsa-mir-640, hsa-mir-641, hsa-mir-643, hsa-mir-644a, hsa-mir-646, hsa-mir-647, hsa-mir-648, hsa-mir-6501, hsa-mir-6504, hsa-mir-6505, hsa-mir-6506, hsa-mir-6508, hsa-mir-6511a-1, hsa-mir-6511b-1, hsa-mir-6511b-2, hsa-mir-6512, hsa-mir-6514, hsa-mir-6515, hsa-mir-6516, hsa-mir-658, hsa-mir-659, hsa-mir-664a,
hsa-mir-671, hsa-mir-6717, hsa-mir-6719, hsa-mir-6721, hsa-mir-6723, hsa-mir-6726, hsa-mir-6727, hsa-mir-6728, hsa-mir-6729, hsa-mir-6731, hsa-mir-6733, hsa-mir-6735, hsa-mir-6737, hsa-mir-6738, hsa-mir-6739, hsa-mir-6741, hsa-mir-6742, hsa-mir-6743, hsa-mir-6746, hsa-mir-6747, hsa-mir-6748, hsa-mir-6749, hsa-mir-6750, hsa-mir-6751, hsa-mir-6752,
hsa-mir-6758, hsa-mir-6759, hsa-mir-6762, hsa-mir-6766, hsa-mir-6767, hsa-mir-6769a, hsa-mir-6770-1, hsa-mir-6770-3, hsa-mir-6771, hsa-mir-6774, hsa-mir-6776, hsa-mir-6780b, hsa-mir-6781, hsa-mir-6783, hsa-mir-6785, hsa-mir-6786, hsa-mir-6790, hsa-mir-6791, hsa-mir-6793, hsa-mir-6797, hsa-mir-6798, hsa-mir-6799, hsa-mir-6800, hsa-mir-6801, hsa-mir-6802,
hsa-mir-6803, hsa-mir-6804, hsa-mir-6805, hsa-mir-6806, hsa-mir-6807, hsa-mir-6810, hsa-mir-6812, hsa-mir-6816, hsa-mir-6819, hsa-mir-6820, hsa-mir-6823, hsa-mir-6824, hsa-mir-6825, hsa-mir-6826, hsa-mir-6827, hsa-mir-6828, hsa-mir-6831, hsa-mir-6833, hsa-mir-6834, hsa-mir-6837, hsa-mir-6838, hsa-mir-6839, hsa-mir-6840, hsa-mir-6842, hsa-mir-6844,
hsa-mir-6847, hsa-mir-6848, hsa-mir-6849, hsa-mir-6850, hsa-mir-6851, hsa-mir-6852, hsa-mir-6853, hsa-mir-6854, hsa-mir-6855, hsa-mir-6856, hsa-mir-6859-1, hsa-mir-6859-3, hsa-mir-6862-1, hsa-mir-6862-2, hsa-mir-6864, hsa-mir-6865, hsa-mir-6866, hsa-mir-6868, hsa-mir-6869, hsa-mir-6873, hsa-mir-6874, hsa-mir-6877, hsa-mir-6878, hsa-mir-6879, hsa-mir-6882,
hsa-mir-6884, hsa-mir-6885, hsa-mir-6888, hsa-mir-6889, hsa-mir-6890, hsa-mir-6892, hsa-mir-6894, hsa-mir-6895, hsa-mir-7-1, hsa-mir-7106, hsa-mir-7107, hsa-mir-7108, hsa-mir-7109, hsa-mir-7110, hsa-mir-7111, hsa-mir-7113, hsa-mir-7150, hsa-mir-7152, hsa-mir-7161, hsa-mir-761, hsa-mir-762, hsa-mir-766, hsa-mir-769, hsa-mir-7703, hsa-mir-7705,
hsa-mir-7706, hsa-mir-7847, hsa-mir-7848, hsa-mir-7851, hsa-mir-7854, hsa-mir-7974, hsa-mir-7976, hsa-mir-8055, hsa-mir-8057, hsa-mir-8072, hsa-mir-8075, hsa-mir-8077, hsa-mir-8086, hsa-mir-874, hsa-mir-875, hsa-mir-877, hsa-mir-921, hsa-mir-922, hsa-mir-92a-1, hsa-mir-92a-2, hsa-mir-93, hsa-mir-933, hsa-mir-937, hsa-mir-939, hsa-mir-940,
hsa-mir-943, hsa-mir-95, hsa-mir-96

Transcription factor: ETS1 (ETS proto-oncogene 1, transcription factor)
